Organism: Homo sapiens
Source: miEAA, miRWalk GO mature

microRNAs (125):
hsa-let-7a-5p, hsa-let-7b-5p, hsa-let-7c-5p, hsa-let-7f-5p, hsa-miR-1-3p, hsa-miR-100-5p, hsa-miR-103a-3p, hsa-mir-106a, hsa-mir-106b, hsa-miR-106b-5p, hsa-miR-107, hsa-miR-10a-5p, hsa-miR-10b-5p, hsa-miR-1180-3p, hsa-miR-122-5p, hsa-miR-1226-5p, hsa-miR-124-3p, hsa-miR-125a-5p, hsa-miR-126-3p, hsa-miR-128-3p, hsa-miR-1287-5p, hsa-miR-132-3p, hsa-miR-133a-3p, hsa-miR-140-5p, hsa-miR-141-3p,
hsa-miR-142-3p, hsa-miR-144-3p, hsa-miR-146a-5p, hsa-miR-146b-5p, hsa-miR-148b-3p, hsa-miR-148b-5p, hsa-miR-149-5p, hsa-miR-151a-3p, hsa-miR-155-5p, hsa-miR-15a-5p, hsa-miR-15b-5p, hsa-miR-16-5p, hsa-miR-17-5p, hsa-miR-181a-5p, hsa-miR-181b-5p, hsa-miR-183-5p, hsa-miR-185-5p, hsa-miR-18a-3p, hsa-miR-18a-5p, hsa-miR-191-5p, hsa-miR-1914-3p, hsa-miR-193b-3p, hsa-miR-195-5p, hsa-miR-196a-5p, hsa-miR-196b-5p,
hsa-miR-197-3p, hsa-miR-199a-5p, hsa-miR-19a-3p, hsa-miR-19b-3p, hsa-miR-200c-3p, hsa-miR-20a-5p, hsa-miR-21-5p, hsa-miR-210-3p, hsa-miR-214-3p, hsa-miR-216a-5p, hsa-miR-217-5p, hsa-miR-218-5p, hsa-miR-22-3p, hsa-miR-221-3p, hsa-miR-222-3p, hsa-miR-223-3p, hsa-miR-23a-3p, hsa-miR-23b-3p, hsa-miR-24-3p, hsa-miR-26a-5p, hsa-miR-26b-5p, hsa-miR-296-3p, hsa-miR-29a-3p, hsa-miR-29b-3p, hsa-miR-29c-3p,
hsa-miR-30a-5p, hsa-miR-30b-5p, hsa-miR-30c-5p, hsa-miR-30e-3p, hsa-miR-30e-5p, hsa-mir-31, hsa-miR-31-5p, hsa-miR-320a-3p, hsa-miR-320b, hsa-miR-324-3p, hsa-miR-324-5p, hsa-miR-330-5p, hsa-miR-331-3p, hsa-miR-335-5p, hsa-miR-33a-5p, hsa-miR-340-5p, hsa-miR-346, hsa-miR-34a-5p, hsa-miR-34b-3p, hsa-miR-34c-5p, hsa-miR-3615, hsa-miR-373-3p, hsa-miR-375-3p, hsa-miR-376a-3p, hsa-miR-377-3p,
hsa-miR-378a-3p, hsa-miR-423-5p, hsa-miR-484, hsa-miR-494-3p, hsa-miR-500a-3p, hsa-miR-519a-3p, hsa-miR-519c-3p, hsa-miR-519d-3p, hsa-miR-562, hsa-miR-610, hsa-miR-615-3p, hsa-miR-7-5p, hsa-miR-744-3p, hsa-miR-744-5p, hsa-miR-760, hsa-miR-769-3p, hsa-miR-877-5p, hsa-miR-9-5p, hsa-miR-92a-1-5p, hsa-miR-92a-3p, hsa-miR-93-3p, hsa-miR-93-5p, hsa-miR-96-5p, hsa-miR-98-5p, hsa-miR-99a-5p

microRNA set: GO0050852 t cell receptor signaling pathway
